Organism: Schizosaccharomyces pombe
Source: Gene Ontology annotations
Aspect: molecular function
Evidence codes: IDA direct assay

Genes annotated directly (1):
- arb1: enables, IDA (has input ago1) PMID:17310250

GO term: endoribonuclease inhibitor activity
Binds to and stops, prevents or reduces the activity of endoribonuclease.
Identifier: GO:0060698
Parent terms: is a ribonuclease inhibitor activity
